Organism: Mus musculus
Source: Gene Ontology annotations
Aspect: biological process
Evidence codes: IEA electronic annotation; IMP mutant phenotype; ISO sequence orthology

Genes annotated directly (5):
- Adra2b (adrenergic receptor, alpha 2b): involved in, ISO
- Atp2b1 (ATPase, Ca++ transporting, plasma membrane 1): involved in, IMP PMID:24805951
- Map2k1 (mitogen-activated protein kinase kinase 1): involved in, ISO; IEA
- P2rx1 (purinergic receptor P2X, ligand-gated ion channel, 1): acts upstream of or within, IMP (regulates vascular associated smooth muscle contraction) PMID:16920810
- Zdhhc21 (zinc finger, DHHC domain containing 21): involved in, IMP PMID:26715683

Further genes annotated to more specific terms (11):
Arhgap42, C3, Calhm5, Chrm3, Dock4, Dock5, Htr7, Mylk, Oxgr1, Rhoa, Stub1

GO term: regulation of vascular associated smooth muscle contraction
Any process that increases the frequency, rate or extent of vascular smooth muscle contraction.
Identifier: GO:0003056
Synonyms: regulation of vascular smooth muscle contraction
Parent terms: is a regulation of smooth muscle contraction; is a regulation of vasoconstriction
Regulates: regulates vascular associated smooth muscle contraction
Child terms with annotated genes: regulation of vein smooth muscle contraction (1); negative regulation of vascular associated smooth muscle contraction (5); positive regulation of vascular associated smooth muscle contraction (4); regulation of artery smooth muscle contraction (1)
